Coffin-Siris syndrome
Homo sapiens, DISEASES (Jensen lab), knowledge channel; confidence from 1 to 5

An autosomal dominant intellectual developmental disorder that is characterized by mental retardation associated with coarse facial features, hypertrichosis, sparse scalp hair, and hypoplastic or absent fifth fingernails or toenails.

Identifier: DOID:1925
Synonyms: Coffin Siris/intellectual disability; CSS; dwarfism-onychodysplasia; fifth digit syndrome; short stature-onychodysplasia
Parent terms: is a autosomal dominant intellectual developmental disorder; is a syndrome; is a hypertrichosis; is a Facies; is a Congenital Hand Deformities; is a Micrognathism; is a Multiple Abnormalities

Genes annotated directly: confidence 5, MedlinePlus (10):
- ARID1A (AT-rich interaction domain 1A)
- SMARCE1 (SWI/SNF related BAF chromatin remodeling complex subunit E1)
- DPF2 (double PHD fingers 2)
- ARID1B (AT-rich interaction domain 1B)
- SMARCA4 (SWI/SNF related BAF chromatin remodeling complex subunit ATPase 4)
- ARID2 (AT-rich interaction domain 2)
- SMARCC2 (SWI/SNF related BAF chromatin remodeling complex subunit C2)
- SMARCB1 (SWI/SNF related BAF chromatin remodeling complex subunit B1)
- SOX4 (SRY-box transcription factor 4)
- SOX11 (SRY-box transcription factor 11)
